Candidatus Korarchaeum cryptofilum OPF8: curated Gene Ontology annotations
Source: UniProt-GOA
Evidence codes: ISS sequence or structural similarity

IMP dehydrogenase activity (molecular function, GO:0003938)
- guaB (Inosine-5'-monophosphate dehydrogenase): enables, ISS

ribonucleoside triphosphate phosphatase activity (molecular function, GO:0017111)
- Kcr_1102 (Probable inosine/xanthosine triphosphatase): enables, ISS
